Organism: Mus musculus
Source: miEAA, NPInter mature

microRNAs (4):
- mmu-miR-1192
- mmu-miR-495-3p
- mmu-miR-490-3p
- mmu-miR-7670-3p

microRNA set: NONMMUG001330
